Set: Creation Of C4 And C2 Activators R-HSA-166786
Species: Homo sapiens
Database: Enrichr library Reactome 2022
Set type: genes taking part in a curated pathway
Resource: https://reactome.org/download-data

Genes (14):
C1QA, C1QB, C1QC, C1R, C1S, COLEC10, COLEC11, FCN1, FCN2, FCN3, IGLL5, MASP1, MASP2, MBL2
